# storage vacuole

Organism: Macaca mulatta
Source: Gene Ontology annotations
Aspect: cellular component
Evidence codes: IEA electronic annotation

A vacuole that functions primarily in the storage of materials, including nutrients, pigments, waste products, and small molecules.

Genes annotated directly (2):
- ARHGEF7 (Rho guanine nucleotide exchange factor 7): located in, IEA
- CDC42 (cell division cycle 42): located in, IEA

Identifier: GO:0000322
Parent terms: is a vacuole
